Organism: Homo sapiens
Source: Harmonizome dataset JASPAR Predicted Human Transcription Factor Targets 2025
Set type: transcription factor
Association: target gene-transcription factor associations predicted using known transcription factor binding site motifs
Measurement: association by computational motif search

Genes (543):
TFDP3, GET4, H4C15, ZNF565, GCC2, FAM174C, ANKRD37, GTPBP6, POTEH, TRIM50, LAMP1, FKBP6, CIART, TSPY10, TEX28, TKTL1, CENPP, DDX18, LIMK1, ZZZ3, SACK1F, DERL1, KCNH8, PPID, GOLIM4,
SUPT3H, WEE1, TRIM74, SLC23A1, MPC1L, PGK1, SRMS, RAB11FIP2, POTEM, ATP7A, ILF3, CLEC18A, ENO1, EIF4A3, PNMA6E, PSMB3, DVL2, CHORDC1, RGS9BP, SLC39A13-AS1, CMC4, AMPD3, PCGF2, CLTRN, CUTA,
TMEM150A, ZC3H11A, PGRMC2, NPIPA2, APAF1, MAMDC4, RPL22, USP48, TMEM116, FAM178B, EFCAB9, CSF2RA, CCL20, RUVBL1, STK31, BAX, EIF3H, ATG3, RHOD, AMDHD2, GZF1, GALP, PPP1R3B, RNASEH1, HRAS,
ADAM30, PPP2R3B, MAP4K1, CDK5RAP3, DZIP1, TMEM232, PNLDC1, CCDC169-SOHLH2, ZNF511-PRAP1, FARSB, LOX, GNPDA1, POTEB3, KCTD11, NHLRC1, RNASE1, NAT10, RNASEK, ZBED6, NR4A3, DOP1B, TDRD1, HPS5, FMR1, LOC102724652,
HELT, CKMT2, PPP1R1B, SLC30A9, H2AC19, SLC30A5, CLEC18C, ACOD1, NFIX, UNC13D, TBC1D3G, PPIH, FAM184B, LMBR1, SIRT1, BICC1, MARCHF8, RAPSN, ZMYND12, AGAP3, SLC25A32, SLC25A31, DEFA4, TMEM204, TNFRSF6B,
LPIN2, QTGAL, MIPEP, CD300A, MZB1, WDR90, EPS8L2, TEC, DEFB131A, DRAM2, PROC, RAB33B, ADAM2, PCDHGA8, LOC102724560, KHDRBS1, MTTP, PTGES3L, DDN, TERT, NOD2, MICAL1, TKTL2, SEC61G, TEF,
NRN1, FAM3B, MCM7, THAP4, ATXN3, ZNF814, EEFSEC, NRAS, RASSF10, UCKL1, THAP8, THAP5, MAP9, PATZ1, ANKRD27, FGF22, ZCCHC3, KDELR3, NAB2, TRIP4, HTR5A, ENTHD1, PRMT3, GNL2, MTDH,
GLYR1, PGAM4, CEP63, ZEB2, YTHDC1, PDIA5, COX20, C4A, ZNF202, GJA3, MAP7D2, PIGM, PHRF1, DNAJC5, TP53RK, LDHA, MYO7A, MCEE, SCO2, CPNE2, MIMS1, SUV39H2, GTF2IRD2B, ABCC3, DNAJC2,
PTEN, HNRNPDL, BNC2, RIPK4, PARVA, BEND4, BEND3, SND1, OTOS, STAT1, ZNF74, UTP4, PIP4P1, PCLAF, SPCS1, ELOVL1, EEF2KMT, TMEM265, TMEM42, WDR62, REXO2, SLC1A4, TBC1D3B, CEACAM1, TBC1D30,
TBC1D31, STMN1, IKBIP, EMSY, WASHC2A, LHFPL7, H2AC11, ZNG1B, SMIM45, NPIPA6, LINC02854, DUT-AS1, LNC-LBCS, FAM236C, SPMAP2, HEMK2, DCPH1, CFAP276, PHAF1, PPP4R3B, MARCHF6, TRMO, WASHC2C, EEF1AKMT4-ECE2, CRAMP1,
POGLUT3, POLGARF, BEX3, SELENOP, SKIC3, RNF227, SLC60A2, ZNF438, ATP12A, CDK6, PRKCA, GPR180, UBXN6, SMCHD1, HNRNPCL4, OAF, C1QTNF8, RNMT, SLC11A2, STK26, PRRG1, SLC50A1, SYNJ2, LRFN4, NKX2-6,
UBAP2, RRAGB, PTPRS, GIGYF1, GIGYF2, TLE6, PCDHB16, RUNDC1, CCR6, GABARAPL1, PSME3, CYCS, FAM47E-STBD1, PICALM, FRMD4A, ABCA9, C1QC, ADORA2B, AATF, ARMCX5-GPRASP2, SPATA20, THBS2, ARMC2, LAMTOR4, CDKL3,
DHCR7, CASP14, OBP2B, ID4, C2CD3, OSGEP, BCKDHA, CD320, FAM131C, TRIP13, PNPLA8, FOXK2, PDCD6IP, KCNJ2, RPS29, ULK3, GPR19, ZNRF3, MYBBP1A, DHDDS, TCEANC, ATIC, OR13J1, STT3B, RGS14,
CNPY2, SOWAHA, ARL4A, PCP2, ENTPD7, UTP14A, OXA1L, CKAP4, CPA2, TMED4, CD55, CIPC, HOXD1, KLHL42, JAKMIP3, PTGES2, RRP7A, BRDT, SRRM2, PRND, WDR73, AGRP, NTSR2, GTF3A, FZD9,
TBC1D20, TBC1D28, AK9, EXOSC5, TULP4, LIMS2, FNIP1, TMEM186, ZNF133, NANP, CABP7, TRIP6, CCDC8, AURKA, AURKC, MRPS21, ZFP69B, RASGEF1B, B4GALT3, ITGA7, LIMS3, IGF2R, MPHOSPH10, RMND1, NLE1,
CYTH4, MRPS9, NKIRAS1, SOS1, BLOC1S1, YBX1, YBX3, CDIP1, BTG3, SSBP4, KRTAP10-3, SIDT2, ERGIC2, PDK3, ALPL, GOLGA8B, BEX2, MACROD1, TIAL1, C4B, BCL6, SERPINB8, EFCAB10, HNRNPA3, CTSF,
AFF2, PSMG1, ZFP90, RNF128, DNPEP, RMDN3, MTUS1, ALKBH2, CLUH, INO80, TCEANC2, SERPINA2, FOXRED2, TRAPPC5, HSFX1, PWP1, GNS, IP6K1, CHCHD6, PLA2G12A, EIF5AL1, SMIM19, NT5DC1, RBM27, TSR3,
MLXIPL, ABCB8, PNPO, SLC7A5, OR2B11, TBC1D22A, KIF22, LY75-CD302, TRIM41, MTHFR, DLX4, MX2, KCNE4, ZNF324B, CA12, RAB26, MAP4K2, GNPTG, ZNF341, UBE2Q1, ASGR2, CPLX3, CLCN7, TBC1D3, RRP12,
ATOH7, FAM216A, MMP21, PTCD3, UBE2B, SIRAL1, TMEM219, LRRC10B, IGF2BP3, UBE2V2, SSTR5, ATP1B2, KHSRP, EP300, MT1HL1, EML4, UCN3, RAB3A, NOL8, FAM156B, SMIM10L2B, ASPH, SLC20A1, KAT5, ZNF613,
TGFBRAP1, CTTNBP2, B3GALT6, HERPUD1, UBE2C, PDE3B, ESPN, HEXA, HYKK, TGFB3, PAX1, BOD1, PSMA1, LRIG3, SAP25, TTC31, EIF3K, DNAJB9, GREM1, PADI4, PPP1R3C, PGM2, BCAP31, VPS36, CCDC169,
TIMM50, ROM1, PPEF1, TBCEL, USP39, USP32, NHS, CHAD, UQCR11, TFDP1, PPY, PTGES3L-AARSD1, SEC31A, HNRNPH2, PAIP2, DCAF13, POLR1A, FGF3, DDX54, CENPM, KRTAP5-7, ARSK, NAA40, DCLRE1B, P4HB,
HARBI1, HSPBAP1, TNFSF4, RASGRF2, COMMD3-BMI1, TRMT10A, KIF17, COPB2, RPUSD4, SNX13, ICAM5, ICAM2, NEUROD4, HMGA2, OR6B2, PDE8A, KRTAP13-2, ACY3

Gene list: ARNT::HIF1A
Link: https://jaspar.elixir.no/matrix/MA0259.2
